# emery-dreifuss muscular dystrophy

Organism: Homo sapiens
Source: Harmonizome dataset DISEASES Text-mining Gene-Disease Association Evidence Scores
Set type: disease
Association: gene-disease associations from automated text-mining of biomedical literature
Measurement: association by text-mining

A muscular dystrophy that chiefly affects muscles used for movement (skeletal) and heart (cardiac) muscle. (Human Disease Ontology, DOID_11726)

Genes (91):
- EMD (emerin)
- LMNA (lamin A/C)
- SYNE1 (spectrin repeat containing nuclear envelope protein 1)
- BANF1 (barrier to autointegration nuclear assembly factor 1)
- SUN1 (Sad1 and UNC84 domain containing 1)
- LEMD3 (LEM domain containing 3)
- LMNB1 (lamin B1)
- LMNB2 (lamin B2)
- LMO7 (LIM domain 7)
- FHL1 (four and a half LIM domains 1)
- TMEM43 (transmembrane protein 43)
- NAP1L1 (nucleosome assembly protein 1 like 1)
- LBR (lamin B receptor)
- MLIP (muscular LMNA interacting protein)
- ST14 (ST14 transmembrane serine protease matriptase)
- MAN1C1 (mannosidase alpha class 1C member 1)
- YARS1 (tyrosyl-tRNA synthetase 1)
- UBL4A (ubiquitin like 4A)
- YTHDC1 (YTH N6-methyladenosine RNA binding protein C1)
- CAPN3 (calpain 3)
- LAMA2 (laminin subunit alpha 2)
- CLMN (calmin)
- MYOD1 (myogenic differentiation 1)
- GPR50 (G protein-coupled receptor 50)
- DMD (dystrophin)
- ADAM28 (ADAM metallopeptidase domain 28)
- BCLAF1 (BCL2 associated transcription factor 1)
- ERBIN (erbb2 interacting protein)
- MYOG (myogenin)
- NCAPD3 (non-SMC condensin II complex subunit D3)
- MRTFA (myocardin related transcription factor A)
- GABRA3 (gamma-aminobutyric acid type A receptor subunit alpha3)
- COL6A2 (collagen type VI alpha 2 chain)
- MYL1 (myosin light chain 1)
- COL6A3 (collagen type VI alpha 3 chain)
- SGCA (sarcoglycan alpha)
- BCAP31 (B cell receptor associated protein 31)
- PSME3 (proteasome activator subunit 3)
- DTNA (dystrobrevin alpha)
- UCHL3 (ubiquitin C-terminal hydrolase L3)
- KLRC3 (killer cell lectin like receptor C3)
- SLC9A7 (solute carrier family 9 member A7)
- HGS (hepatocyte growth factor-regulated tyrosine kinase substrate)
- AFDN (afadin, adherens junction formation factor)
- MAD2L1P1 (mitotic arrest deficient 2 like 1 pseudogene 1)
- H1-1 (H1.1 linker histone, cluster member)
- MAD2L1 (mitotic arrest deficient 2 like 1)
- ITGA7 (integrin subunit alpha 7)
- F8 (coagulation factor VIII)
- RPS6KB2 (ribosomal protein S6 kinase B2)
- ATP2A2 (ATPase sarcoplasmic/endoplasmic reticulum Ca2+ transporting 2)
- NUP153 (nucleoporin 153)
- PAX7 (paired box 7)
- CAV3 (caveolin 3)
- DES (desmin)
- SPTAN1 (spectrin alpha, non-erythrocytic 1)
- HRAS (HRas proto-oncogene, GTPase)
- DOK7 (docking protein 7)
- SELENON (selenoprotein N)
- SLC9A6 (solute carrier family 9 member A6)
- COL6A1 (collagen type VI alpha 1 chain)
- DYSF (dysferlin)
- SLC25A17 (solute carrier family 25 member 17)
- PCNT (pericentrin)
- PABPN1 (poly(A) binding protein nuclear 1)
- GJA5 (gap junction protein alpha 5)
- DNM2 (dynamin 2)
- ELOVL4 (ELOVL fatty acid elongase 4)
- MYOT (myotilin)
- SIX5 (SIX homeobox 5)
- MYH6 (myosin heavy chain 6)
- H3-7 (H3.7 histone (putative))
- ESCO2 (establishment of sister chromatid cohesion N-acetyltransferase 2)
- H3-3B (H3.3 histone B)
- H3-3A (H3.3 histone A)
- FLNB (filamin B)
- TAFAZZIN (tafazzin, phospholipid-lysophospholipid transacylase)
- MYOCD (myocardin)
- RB1 (RB transcriptional corepressor 1)
- MYF5 (myogenic factor 5)
- NECTIN1 (nectin cell adhesion molecule 1)
- FLNA (filamin A)
- KIF1B (kinesin family member 1B)
- FKBP1A (FKBP prolyl isomerase 1A)
- HES5 (hes family bHLH transcription factor 5)
- MEF2C (myocyte enhancer factor 2C)
- EP300 (EP300 lysine acetyltransferase)
- CASP6 (caspase 6)
- ISL1 (ISL LIM homeobox 1)
- CALCR (calcitonin receptor)
- VAV1 (vav guanine nucleotide exchange factor 1)
